Organism: Homo sapiens
Source: ChEA3 tissue library, fibroblast
Content: genes co-expressed with the factor in samples of this tissue

Co-expressed genes (300):
TBX2, ABCC1, QSOX1, NID2, THSD4, LTBP4, TMTC1, HGF, TCF21, PDE5A, TOR4A, SMAD3, G6PD, EPAS1, ABCC4, IRAG1, FOXL1, GPSM1, LAMB1, HIPK2, MYLK, SAMD14, ELFN2, WFS1, SEMA3B,
IGFBP5, PITX1, GPC1, FOXF1, TRPA1, CAMK2N1, KLHL5, PXDN, ZNF469, SLC4A4, LRCH4, PITPNM2, MCAM, EHD2, CYRIA, PHLDB1, RIPOR3, IRS1, CSDC2, P3H3, SH3RF3, SERINC2, CHRM2, BDKRB2, ADCY6,
LTBP1, CYGB, RAI1, TNFRSF1A, CASS4, GDF7, NHERF2, A2M, MGAT5, ANKRD34A, RELN, EMILIN1, NR1H4, IL4R, CACNB3, TNS2, COL4A5, CCDC78, FIBCD1, CD4, ZC3H7B, AR, RRBP1, ANO4, POM121L9P,
PLXNA3, KRTAP4-16, SCN9A, KDM6B, RBBP8P1, RP11-350E12.5, IGFBP4, TNS3, UCN3, ERLIN2, LMOD1, WFDC1, STAR, ADAMTS8, TP53I11, SLC35A2, RHBDF1, FBLIM1, OLFML2A, MMP23B, OR7E148P, GRK5, SPOCD1, GAD2, ST3GAL1,
SGIP1, NR2F2, PLEKHG2, MYL9, NTNG2, RP11-302F12.1, TGM2, SLC39A13, AC096649.1, SEMA3F, TEAD3, RPL38P3, RASL11A, FOXI2, RBMS2, GPR37, ANXA11, RP11-585K6.2, BMP4, IFNL3P1, KLF15, CHPF2, NKD2, RP11-311D14.1, RERE,
RP11-742D12.1, CNTNAP1, COL4A2, EYA4, CEBPD, DYNLT4, PLXNB2, LPAR1, NLRP1, RP11-329N22.2, AGRN, FOXF2, RP11-638L3.4, EPB41L2, RPL32P28, RPS18P1, PTGS1, PKDCC, ACAP3, AC092638.2, KIR2DS3, MICALL2, ACO1, PSD4, NT5DC2,
KLRK1, AICDA, ADAMTS1, SHC3, CBARP, RP1-296G17.3, TMEM54, SYDE1, PALLD, ASB5, POLB, TRAM1, CRB1, MAPK3, SGSH, LMOD2, DENND2A, HS3ST4, RASA4B, PCGF2, CORIN, KLHL29, DLL4, RP5-928E24.4, COL6A3,
RPL23AP91, LBH, LCNL1, PDLIM7, TSPAN32, GRHPR, DNAH5, CTD-2272G21.2, HEBP1, RPL12P26, SAP25, IKBKG, PLEKHA6, PAPSS2, PERP, RAB43, GCLC, TSC2, HS6ST1, CCND3, TLE5, PLAT, RHOJ, SCNN1D, KANK2,
FRY, PLD3, FMNL1, ADAMTS7P1, SLC16A3, INAFM1, RPL32P33, OSMR, SPRN, INF2, ADAMTS18, KSR1, SPON2, COL1A1, SLITRK6, DUSP8P2, IL13, SCAMP4, SH2D7, TMEM252, MAFK, IGF2, SLC25A6P1, F2R, NEXN,
MEIOSIN, PGM5, PROP1, RP11-290L1.6, REXO1L8P, LLNLF-136C3.1, OR52E3P, OR4G11P, RP5-837O21.2, PPP6R2, WLS, MAN2B2, ACTR3BP6, MTND4P20, RP11-159K7.1, GSTA10P, DUX4L9, PLEKHG7, GPR45, RP1-142F18.2, AC019178.3, ENPP7, COTL1, GAPDHP52, AC008694.3,
RP11-255I10.1, RP11-1223D19.5, RP5-828K20.1, HSPB1, PRAG1, CAMTA2, RP11-191L9.5, TPM2, TLCD2, RP11-108K3.5, SMOC1, RP11-159H10.1, MAN2A2, SHC1, COXFA4L2, THAP12P6, VPS9D1, TTYH3, SNX18, KLK12, MT2A, R3HDM2, MAP1A, SH2B1, VN1R87P,
TNRC18P3, PXYLP1, RP5-1097F14.1, PTGER2, MEIS3, LENG8, POU4F2, R3HDM2P2, FAM20C, PRAMEF33, RFX6, SMPD1, RS1, SDF4, SLC16A11, AC004019.10, LHFPL3, ALDH2, AC060834.2, CPED1, SVEP1, WDR1, EMCN, FGFBP2, LTAP1

Transcription factor: NR2F1 (nuclear receptor subfamily 2 group F member 1)
